Organism: Homo sapiens
Source: Human Reference Atlas ASCT+B tables
Organ: lymph node
References: Kunicki MA, Amaya Hernandez LC, Davis KL, Bacchetta R, Roncarolo MG. Identity and Diversity of Human Peripheral Th and T Regulatory Cells Defined by Single-Cell Mass Cytometry. J Immunol. 2018 Jan 1;2001:336-346. https://doi.org/10.4049/jimmunol.1701025. Epub 2017 Nov 27. PMID: 29180490.; https://doi.org/10.4049/jimmunol.1701025

Gene markers (3):
- CD3D (CD3 delta subunit of T-cell receptor complex)
- ID2 (inhibitor of DNA binding 2)
- IL7R (interleukin 7 receptor)

Protein markers (7):
CCR4+, CD3+, CD4+, CD8-, CRTH2+, CXCR3-, GATA-3+

Cell type: Th2 cell, lymph node
Located in: Interfollicular Cortex; Paracortical Cord
